negative regulation of CD4-positive, alpha-beta T cell proliferation
Sus scrofa, Gene Ontology annotations

Any process that stops, prevents or reduces the frequency, rate or extent of CD4-positive, alpha-beta T cell proliferation.

Identifier: GO:2000562
Parent terms: is a negative regulation of alpha-beta T cell proliferation; is a negative regulation of CD4-positive, alpha-beta T cell activation; is a regulation of CD4-positive, alpha-beta T cell proliferation
Regulates: negatively regulates CD4-positive, alpha-beta T cell proliferation
Aspect: biological process
Evidence codes: IBA biological aspect of ancestor; IEA electronic annotation

Genes annotated directly (4):
- CD274 (CD274 molecule): involved in, IEA
- LGALS9 (galectin 9): involved in, IBA
- A0A8W4FF84: involved in, IBA
- ARG2 (arginase 2): involved in, IEA
